Organism: Homo sapiens
Source: Harmonizome dataset Pathway Commons Protein-Protein Interactions
Set type: interacting protein
Association: protein-protein associations from low-throughput or high-throughput protein-protein interaction data
Measurement: association by data aggregation

Genes (4):
ESR1 JPT2 KDM1A UBC

Gene set: SLC25A20
solute carrier family 25 (carnitine/acylcarnitine translocase), member 20. This gene product is one of several closely related mitochondrial-membrane carrier proteins that shuttle substrates between cytosol and the intramitochondrial matrix space. This protein mediates the transport of acylcarnitines into mitochondrial matrix for their oxidation by the mitochondrial fatty acid-oxidation pathway. Mutations in this gene are associated with carnitine-acylcarnitine translocase deficiency, which can cause a variety of pathological conditions such as hypoglycemia, cardiac arrest, hepatomegaly, hepatic dysfunction and muscle weakness, and is usually lethal in new born and infants. [provided by RefSeq, Jul 2008] (NCBI Entrez Gene Database, 788)
Link: http://www.ncbi.nlm.nih.gov/gene/788
